# rapamycin

Organism: Homo sapiens
Source: Harmonizome dataset Phosphosite Textmining Biological Term Annotations
Set type: biological term
Association: protein-biological term associations by occurrence of biological term in abstracts of publications describing phosphosite on protein
Measurement: association by text-mining

Genes (146):
ABL1, ACACA, AKT1, AKT1S1, AKT2, AMBRA1, ATM, BAD, BCKDHA, BCL2, BCL2L1, CAD, CAMK2A, CARHSP1, CCT2, CDK1, CDK2, CDKN1B, CHUK, CREB1, CREM, DAP, DEPTOR, EEF2, EEF2K,
EGFR, EIF2AK3, EIF2B5, EIF2S1, EIF4B, EIF4E, EIF4EBP1, EIF4EBP2, EIF4G1, ELK1, EP300, ESR1, EZR, FASN, FBXW8, FLNC, FLOT1, FLOT2, FOXO1, FOXO3, FOXO4, FYN, GRB10, GSK3A, GSK3B,
GYS1, H2AX, H3C1, HK2, HNRNPA1, HRAS, HSF1, HSPB6, IL4R, INSR, IRS1, IRS2, JAK2, JUN, KRT17, LIMK1, LIPE, MAF1, MAP1LC3A, MAP1LC3B, MAP3K5, MAP4K3, MAPK1, MAPK14, MAPK3,
MAPK8, MAPKAP1, MAPKAPK5, MDM2, MKNK1, MKNK2, MTOR, NCBP1, NDRG1, NDRG2, NFATC4, NFKBIA, NOS3, NR3C1, OSBPL9, PACS2, PDPK1, PEA15, PFKFB2, PLA2G4A, POLDIP3, PPP1R12A, PPP1R14B, PRKAA1, PRKAR2A,
PRKAR2B, PRKCA, PRKCD, PRKCE, PRKCI, PRKCZ, PRKD1, PTEN, PTK2, PXN, RB1, RHEB, RICTOR, RPS6, RPS6KA1, RPS6KB1, RPS6KB2, RPTOR, RRN3, SFN, SGK1, SHC1, SLC9A3, SMAD1, SMAD2,
SMAD3, SMAD5, SRC, STAT1, STAT3, STAT4, STAT5A, STAT5B, STK4, TBC1D1, TBC1D4, TERT, TFEB, TP53, TRPC6, TSC1, TSC2, ULK1, VIM, WNK1, YY1
